# response to peptidoglycan

Organism: Danio rerio
Source: Gene Ontology annotations
Aspect: biological process
Evidence codes: ISS sequence or structural similarity

Any process that results in a change in state or activity of an organism (in terms of movement, secretion, enzyme production, gene expression, etc.) as a result of a peptidoglycan stimulus. Peptidoglycan is a bacterial cell wall macromolecule.

Genes annotated directly (1):
- nod1 (nucleotide-binding oligomerization domain containing 1): acts upstream of or within, ISS PMID:25137227

Identifier: GO:0032494
Parent terms: is a response to molecule of bacterial origin; is a response to nitrogen compound; is a response to oxygen-containing compound
